cough variant asthma
Homo sapiens, Harmonizome dataset DISEASES Text-mining Gene-Disease Association Evidence Scores

An asthma that is characterized by chronic nonproductive cough without shortness of breath. (Human Disease Ontology, DOID_12323)

Set type: disease
Association: gene-disease associations from automated text-mining of biomedical literature
Measurement: association by text-mining

Genes (25):
RNASE3, RING1, BTNL2, REXO1L1P, ACE, TRPV1, LTC4S, MS4A2, TAC1, WDFY2, HRH1, MEFV, NEUROD1, CD63, IL4, NGF, PTGDS, PER2, IL13, PRRC2A, IL5, MUC5B, PGF, F2, TLR2
